PMC11328671-jitc-12-4-s003.pdf-314-PLAGL2_PLAGL2
Homo sapiens, Harmonizome dataset Rummagene Transcription Factor Associations 2026

Study: PMC11328671
Set type: transcription factor
Association: gene-transcription factor associations from automated text-mining of biomedical literature
Measurement: association by text-mining

Genes (51):
PLCB4, PLCG2, PLCZ1, PLEKHA3, PLD6, PLEKHA1, PLEKHG2, PLBD2, PLD1, PLD3, PLEKHA4, PLEKHA7, PLD4, PLAUR, PLEKHF1, PLCD3, PLCB1, PLAU, PLAT, PLCXD3, PLEKHA5, PLCD4, PLEK2, PLEKHG4B, PLCD1,
PLBD1, PLEK, PLD2, PLEKHA6, PLCG1, PLCL1, PLCL2, PLCE1, PLCH2, PLCB2, PLB1, PLEKHD1, PLEKHB2, PLEKHG3, PLEKHB1, PLEC, PLEKHA8, PLCXD2, PLCH1, PLCXD1, PLEKHG1, PLCB3, PLEKHF2, PLD5, PLEKHG4,
PLEKHA2
